Organism: Schizosaccharomyces pombe
Source: PomBase single-locus phenotype annotations

Genes whose perturbation gives this phenotype (94):
- act1 (actin): cps8-188 (amino_acid_mutation, Not assayed or wild type, microscopy) PMID:21832151
- amk2 (serine/threonine protein kinase AMPK (beta) regulatory subunit Amk2): amk2delta (deletion, cell growth assay) PMID:22375066
- ase1 (antiparallel microtubule cross-linking factor Ase1): ase1delta (deletion, microscopy) PMID:15647375
- ash2 (Set1C complex and Lid2 complex subunit Ash2-trithorax family): ash2delta (deletion, cell growth assay) PMID:25252312
- atg1 (autophagy serine/threonine protein kinase Atg1): atg1delta (deletion, microscopy) PMID:19778961
- atg12 (autophagy-associated ubiquitin-like modifier Atg12): atg12delta (deletion, microscopy) PMID:19778961
- atg13 (autophagy-associated protein kinase regulatory subunit Atg13): atg13delta (deletion, microscopy) PMID:19778961
- atg15 (autophagy-associated lipase Atg15): atg15delta (deletion, microscopy) PMID:19778961
- atg17 (autophagy-associated protein kinase activator Atg17): atg17delta (deletion, microscopy) PMID:19778961
- atg2 (autophagy-associated protein Atg2): atg2delta (deletion, microscopy) PMID:19778961
- atg22 (vacuolar amino acid transmembrane transporter Atg22): atg22delta (deletion, microscopy) PMID:19778961
- atg3 (autophagy-associated protein Atg3): atg3delta (deletion, microscopy) PMID:19778961
- atg4 (Atg8 deconjugator Atg4): atg4delta (deletion, microscopy) PMID:19778961
- atg5 (autophagy-associated protein Atg5): atg5delta (deletion, microscopy) PMID:19778961
- atg6 (beclin family protein): atg6delta (deletion, microscopy) PMID:19778961
- atg7 (activating enzyme Atg7p): atg7delta (deletion, microscopy) PMID:19778961
- atg8 (autophagy-associated protein Atg8): atg8delta (deletion, microscopy) PMID:19778961
- atg9 (autophagy-associated protein Atg9): atg9delta (deletion, microscopy) PMID:19778961
- avt3 (vacuolar amino acid transmembrane transporter Avt3): avt3delta (deletion, microscopy) PMID:19778961
- avt5 (vacuolar amino acid transmembrane transporter Avt5): avt5delta (deletion, microscopy) PMID:19778961
- byr2 (MAP kinase kinase kinase Byr2): byr2-FBR (amino_acid_mutation, Not assayed or wild type, Other) PMID:9315645; byr2delta (deletion, Other) PMID:9315645; byr2-FBS-10 (amino_acid_mutation, Not assayed or wild type, Other) PMID:9315645
- cam1 (calmodulin): cam1-F116 (amino_acid_mutation, Not assayed or wild type, microscopy) PMID:2690071; cam1-D116 (amino_acid_mutation, Not assayed or wild type, microscopy) PMID:2690071; cam1-F116 (amino_acid_mutation, Overexpression, microscopy) PMID:2690071; 1 more
- cbs2 (protein kinase activator): cbs2delta (deletion, cell growth assay) PMID:22375066
- cdc17 (ATP-dependent DNA replication ligase Cdc17): cdc17-K42 (amino_acid_mutation, Not assayed or wild type, cell growth assay) PMID:10888871
- chs1 (chitin synthase I): chs1-R504A (amino_acid_mutation, Not assayed or wild type, microscopy) PMID:10632879; chs1delta (deletion, microscopy) PMID:10632879; chs1delta (deletion, microscopy) PMID:15277753; 1 more
- clr2 (SHREC complex subunit Clr2): clr2-E376G (amino_acid_mutation, Not assayed or wild type, cell growth assay) PMID:24475199; clr2delta (deletion, cell growth assay) PMID:24475199; clr2-H178G (amino_acid_mutation, Not assayed or wild type, cell growth assay) PMID:24475199; 1 more
- crp79 (poly(A)-binding protein Crp79): crp79delta (deletion, microscopy) PMID:20531409
- cyr1 (adenylate cyclase): cyr1+ (wild_type, Overexpression, cell growth assay) PMID:1863602
- dni1 (tetraspan protein, claudin Dni1): dni1delta (deletion, microscopy) PMID:19627505
- end4 (clathrin adaptor End4): end4delta (deletion, microscopy) PMID:21832151
- epe1 (Jmjc domain-containing protein Epe1): epe1delta (deletion, microscopy) PMID:28600551
- erh1 (protein erh1): erh1-I11R,L13R (amino_acid_mutation, Not assayed or wild type, microscopy) PMID:31974447; erh1delta (deletion, microscopy) PMID:31974447
- exo2 (exonuclease II Exo2): exo2delta (deletion, cell growth assay) PMID:8781170
- fim1 (fimbrin): fim1delta (deletion, microscopy) PMID:21832151
- fkh2 (DNA-binding forkhead transcription factor Fkh2): fkh2delta (deletion, Other direct assay) PMID:15777722
- fml1 (ATP-dependent 3' to 5' DNA helicase): fml1delta (deletion, cell growth assay) PMID:22723423
- gap1 (GTPase-activating protein Gap1): gap1delta (deletion, microscopy) PMID:1883874
- hos2 (class 1 histone deacetylase Hos2): hos2delta (deletion, cell growth assay) PMID:9781677; hos2delta (deletion, microscopy) PMID:9628926
- isp3 (protein isp3): isp3delta (deletion, cell growth assay) PMID:7954893
- isp6 (vacuolar serine protease Isp6): isp6delta (deletion, cell growth assay) PMID:16550352
- ksg1 (serine/threonine protein kinase Ksg1): ksg1-208 (amino_acid_mutation, Not assayed or wild type, cell growth assay) PMID:10071224
- lkh1 (dual-specificity): lkh1delta (deletion, cell growth assay) PMID:23376070
- lsc1 (Lsk1 associated cyclin): lsc1delta (deletion, microscopy) PMID:22144909
- lsd1 (histone demethylase SWIRM1): lsd1-deltaHMG (partial_amino_acid_deletion, Knockdown, Other) PMID:32295063
- lsd2 (histone demethylase SWIRM2): lsd2-deltaC (partial_amino_acid_deletion, Knockdown, Other) PMID:32295063
- lsg1 (Lsk1 complex gamma subunit lsg1): lsg1delta (deletion, microscopy) PMID:22144909
- lsk1 (P-TEFb-associated cyclin-dependent protein kinase Lsk1): lsk1delta (deletion, microscopy) PMID:22144909
- mal3 (microtubule-binding protein Mal3): mal3delta (deletion, microscopy) PMID:24196444
- map4 (agglutination protein Map4): map4delta (deletion, microscopy) PMID:16857197
- mes1 (protein Mes1): mes1delta62-101 (partial_amino_acid_deletion, Not assayed or wild type, microscopy) PMID:8082199
- mfr1 (ubiquitin ligase Mfr1): mfr1delta (deletion, microscopy) PMID:11405625
- mmi1 (YTH family RNA-binding protein Mmi1): mmi1-R351E (amino_acid_mutation, Not assayed or wild type, microscopy) PMID:28765164; mmi1delta (deletion, microscopy) PMID:28765164; mmi1-R381E (amino_acid_mutation, Not assayed or wild type, microscopy) PMID:28765164
- mrc1 (claspin): mrc1delta (deletion, Other) PMID:26201080; mrc1-A700T (amino_acid_mutation, Not assayed or wild type, Other) PMID:26201080; mrc1delta221-284 (partial_amino_acid_deletion, Not assayed or wild type, Other) PMID:26201080; 1 more
- mre11 (Mre11 nuclease): mre11delta (deletion, cell growth assay) PMID:7885834
- msh2 (DNA mismatch repair protein): swi8- (unknown, Not assayed or wild type, cell growth assay) PMID:7851760
- msh3 (DNA mismatch repair protein): swi4-1 (unknown, Not assayed or wild type, cell growth assay) PMID:2076550; msh3delta (deletion, cell growth assay) PMID:1317550
- mto1 (gamma tubulin complex linker Mto1): mto1delta (deletion, microscopy) PMID:24196444
- mus81 (Holliday junction resolvase subunit Mus81): mus81delta (deletion, cell growth assay) PMID:22723423
- myo1 (myosin I myo1): myo1delta (deletion, microscopy) PMID:21832151
- ndk1 (nucleoside diphosphate kinase Ndk1): ndk1-dn (amino_acid_mutation, Overexpression, cell growth assay) PMID:7499258
- nse1 (Smc5-6 complex ubiquitin-protein ligase E3 subunit Nse1): nse1-1 (unknown, Not assayed or wild type, Other) PMID:15331764
- pac1 (double-strand-specific ribonuclease Pac1): pac1+ (wild_type, Overexpression, cell growth assay) PMID:1989884
- phx1 (DNA-binding transcription factor, stationary phase-specific Phx1): phx1delta (deletion, cell growth assay) PMID:22646093
- pka1 (cAMP-dependent protein kinase catalytic subunit Pka1): pka1-T356D (amino_acid_mutation, Not assayed or wild type, cell growth assay) PMID:21879336
- pli1 (SUMO E3 ligase Pli1): pli1delta (deletion, cell growth assay) PMID:19756689
- prm1 (conjugation protein Prm1): prm1delta (deletion, microscopy) PMID:24514900
- rad55 (DNA recombination mediator, RecA family ATPase Rad55/Rhp55): rad55delta (deletion, cell growth assay) PMID:10430583
- ras1 (GTPase Ras1): ras1-D59T (amino_acid_mutation, Not assayed or wild type, cell growth assay) PMID:3042386
- rec14 (Ski complex WD repeat subunit Ski8): rec14delta (deletion, cell growth assay) PMID:9258671
- red5 (zinc finger CCCH domain-containing protein): red5-2 (amino_acid_mutation, Not assayed or wild type, microscopy) PMID:23658229
- rep1 (MBF transcription factor activator Rep1): rep1delta (deletion, microscopy) PMID:7588609; rep1delta (deletion, microscopy) PMID:8168486
- rep2 (transcriptional activator MBF subunit Rep2): rep2delta (deletion, microscopy) PMID:7588609
- rhp6 (ubiquitin-conjugating enzyme E2 2): sng1- (nucleotide_mutation, Not assayed or wild type, Other) PMID:9710635
- rik1 (CLRC ubiquitin ligase complex WD repeat protein Rik1): rik1-304 (unknown, Not assayed or wild type, cell growth assay) PMID:15197176; rik1delta (deletion, cell growth assay) PMID:15197176
- rlp1 (RecA family ATPase Rlp1): rlp1delta (deletion, cell growth assay) PMID:15336631
- rpb1 (DNA-directed RNA polymerase II subunit Rpb1): rpb1-CTD-S2A(r1-r12)delta(r13-r29) (amino_acid_deletion_and_mutation, Not assayed or wild type, microscopy) PMID:22144909
- sck1 (serine/threonine protein kinase S6K family Sck1): sck1+ (wild_type, Overexpression, cell growth assay) PMID:9560431
- sck2 (serine/threonine protein kinase S6K family Sck2): sck2+ (wild_type, Overexpression, cell growth assay) PMID:9560431
- set7 (histone lysine methyltransferase Set7): set7delta (deletion, microscopy) PMID:30773398
- slp1 (ubiquitin ligase Slp1): slp1-362 (partial_amino_acid_deletion, Not assayed or wild type, microscopy) PMID:15791259
- sme2 (ncRNA): sme2-3' (partial_nucleotide_deletion, Not assayed or wild type, Other) PMID:24920274; sme2-DSRless (nucleotide_mutation, Not assayed or wild type, Other) PMID:24920274
- spk1 (MAP kinase Spk1): spk1+ (wild_type, Overexpression, microscopy) PMID:8413241
- ssp1 (calcium/calmodulin-dependent (CaMKK) protein kinase Ssp1): ssp1delta (deletion, microscopy) PMID:28600551; ssp1delta (deletion, cell growth assay) PMID:22375066
- ssp2 (AMP-activated serine/threonine-protein kinase catalytic subunit Ssp2): ssp2-T189A (amino_acid_mutation, Not assayed or wild type, cell growth assay) PMID:22375066; ssp2delta (deletion, microscopy) PMID:28600551; ssp2delta (deletion, cell growth assay) PMID:22375066
- sst2 (AMSH-like ubiquitin-specific protease): sst2delta (deletion, microscopy) PMID:17951524
- sst6 (ESCRT I complex subunit Vps23): sst6delta (deletion, microscopy) PMID:17951524
- ste11 (DNA-binding transcription factor Ste11): ste11+ (wild_type, Overexpression, microscopy) PMID:22144909
- ste4 (MAPK cascade adaptor protein Ste4): ste4+ (wild_type, Overexpression, cell growth assay) PMID:1766866
- trr1 (thioredoxin reductase Trr1): caf4-83 (unknown, Not assayed or wild type, cell growth assay) PMID:9211790
- ubi4 (ubiquitin): ubi4-1 (partial_amino_acid_deletion, Not assayed or wild type, cell growth assay) PMID:10623474
- uvi15 (tail anchored plasma membrane protein Uvi15): uvi15delta (deletion, cell growth assay) PMID:7898433
- vps28 (ESCRT-I subunit protein VPS28): vps28delta (deletion, microscopy) PMID:17951524
- vps32 (ESCRT-III subunit protein Vps32): vps32delta (deletion, microscopy) PMID:17951524
- vps4 (AAA family ATPase Vps4): vps4delta (deletion, microscopy) PMID:17951524

Further genes annotated to more specific terms (1):
SPOM_SPCC417.09C

Phenotype: decreased sporulation frequency
A cell population phenotype in which the frequency of occurrence of ascospore formation is decreased.
Identifier: FYPO:0000584
Synonyms: decreased frequency of ascospore formation; decreased sporulation; reduced sporulation frequency
Parent terms: is a cell population phenotype; is a abnormal phenotype
Child terms with annotated genes: decreased sporulation frequency during phosphate starvation (1)
